Organism: Homo sapiens
Source: DrugCentral

Targets (6):
- CHRM1 (cholinergic receptor muscarinic 1): pKi 9.31; gpcr
- CHRM2 (cholinergic receptor muscarinic 2): pKi 8.824; gpcr
- CHRM3 (cholinergic receptor muscarinic 3): antagonist; mechanism of action; pKi 9.292; gpcr
- CHRM4 (cholinergic receptor muscarinic 4): pKi 9.181; gpcr
- CHRM5 (cholinergic receptor muscarinic 5): pKi 8.77; gpcr
- SLC22A2 (solute carrier family 22 member 2): pIC50 4.824; transporter

Compound: ipratropium
